# GO0030056 hemidesmosome

Organism: Mus musculus
Source: miEAA, miRWalk GO mature

microRNAs (7):
- mmu-miR-124-3p
- mmu-miR-24-3p
- mmu-miR-223-3p
- mmu-miR-26a-5p
- mmu-miR-19b-3p
- mmu-miR-362-5p
- mmu-miR-149-5p
